Set: A2058
Species: Homo sapiens
Database: Enrichr library DepMap WG CRISPR Screens Broad CellLines 2019
Set type: genes whose CRISPR knockout reduces the fitness of a cancer cell line
Resource: https://depmap.org/

Genes (296):
DDN, UXS1, CHTOP, GPI, VAC14, GPATCH8, FKBP4, BOLA2, COMMD8, DPH1, CTAGE9, CNEP1R1, ELP4, WWTR1, ELOA, DIDO1, SEPHS1, DGCR8, GNB2, BRIP1, ARHGEF7, LIMS1, SGCE, MAP3K7, SPDYE1,
SLBP, C19orf25, CAMLG, CTDNEP1, PEX1, MSRB1, SOCS3, PGP, DND1, ACTR5, CKS1B, GOLGA6L6, TBC1D16, OGFR, SLX9, ANKRD52, HS6ST1, TAF6L, MOK, ASNS, CSNK2A3, XRCC1, DPY30, MRPL1, H3C1,
WASHC3, FASN, DPPA3, TRMT6, ELMO2, LTBP3, ACTR3, OSBP, KIF20A, TRIM49C, CEP85L, NXT1, GTF2H5, CHCHD3, EXOC2, C17orf58, ANKS6, PSMD9, DPH5, CENPO, POLE3, CSNK2A1, MARK2, SGPP1, COQ7,
KCTD10, ATXN7L3, TEPSIN, C12orf56, CCDC43, RNF123, DET1, SUDS3, KAT14, TBP, DOLPP1, BCL2L2, DUSP4, TOMM70, WDR83OS, CRTC2, MPHOSPH6, C3orf38, UBE2Q1, ZNF335, RRAGA, DNAJA1, GIGYF1, OGDH, INTS12,
SFR1, OR8A1, NUFIP1, RAD1, PLEKHM1, MARCHF5, ATXN10, TRMT61A, SCAF4, TAF3, CHLSN, DLG5, ARID3A, MEX3A, PIGH, SPTSSA, TDP2, TUBD1, PXN, XRCC4, CEP55, C16orf86, UBE2Z, FOXL2, TMEM82,
DNAJC13, TXNDC17, MEN1, CEP97, NSMCE4A, GOLGA8R, LINC02875, PEA15, TFAP2A, MED27, SETD1B, ATP5MC1, RBIS, ZNF133, ZACN, KPNA6, RBM4, CSH2, PALB2, ACLY, WDR83, LENG1, TBC1D28, VPS45, SNAP29,
WDR48, PIAS1, GTF3C3, CTU1, OR4N2, KRT17, OTX1, BRPF1, ADNP, CCNE1, BRAF, SOX9, MAPKAP1, KDM4A, FDX2, CYP4F11, RARRES2, GPATCH1, ADAT3, EIF2AK4, APC, CTBP2, OXSM, SUCO, HSP90AA1,
SAP130, UBE2O, TAF4, SREK1, PAK2, BRD2, TIAL1, CNTNAP1, UBE4B, LAMTOR1, LEO1, ACHE, PTTG1, ARMC5, RNASEH2A, LSM10, DDX39B, RBSN, THUMPD1, CCP110, ZEB2, SOX10, DDX19B, OR6C6, UBFD1,
WBP4, USP1, FIS1, WDR54, ILK, CYFIP1, NBPF15, TAF12, TIPRL, LGALS3BP, SREBF1, ITGB3, H2BC18, ARMC6, KEAP1, GJC1, ARPC2, ZC3H10, NPIPA5, CENPP, BTF3, DPH2, GLRX3, PLEKHN1, SLC39A10,
ZZZ3, CHTF18, BCAS3, UBIAD1, TRIT1, EGLN1, DHX35, TVP23C, EGLN2, SLC4A5, KMT2D, MICALL1, MTRNR2L1, CIP2A, ELOF1, CARM1, PDCD6IP, IPO5, GOLGA6L10, TBKBP1, CRK, ACACA, ST20, UTP6, H1-4,
KDSR, RNF103, HCN2, DNMT1, SMARCA5, XYLT2, OVCA2, WDTC1, SMG8, NAGLU, COG6, SNRPA, FBXW11, HROB, CYB5R4, GTF2H2, ZNF169, DCPS, SET, SEMA6B, ATP6V0D1, TAF13, SAMD4B, PARN, SMARCA4,
MIMS1, SCPEP1, MEMO1, TSC22D2, CIT, METTL23, BRAT1, RPL35A, PEF1, TTC14, BRD8, GPAT2, INO80B, NPIPB6, ANKRD11, NEMF, F11R, CTXN1, SDF2L1, MDC1, E2F3
